Gene set: spermatheca
Species: Homo sapiens
Database: Harmonizome dataset TISSUES Text-mining Tissue Protein Expression Evidence Scores
Description: A sac for sperm storage in the female reproductive tract of various lower animals and especially insects. (BRENDA Tissue and Enzyme Source Ontology, BTO_0001273)
Set type: tissue
Association: protein-tissue associations from automated text-mining of biomedical literature
Measurement: association by text-mining

Genes (80):
EML5 PPP1R12B INPP5A DNAH9 SMARCA1 HELT PPP6C PPP5C PPP3CC PPP2CB NUDC ETFDH PPEF1 MEP1B MEP1A PPP1CB PPP3CB PPP1CC ANO2 PPP3CA FERMT2 FMN1 EML1 PPP4C PPP1CA
PPP2CA LHX4 LDHC AMT MYDGF BOLL ARHGAP18 YAP1 STARD13 ATRX RICTOR DNAJC5 NKX6-2 ACP3 ASPH MSH6 G6PC1 LHX3 PRIMA1 ITPR3 AGAP2 ITPR1 SAA2 DCTN1 PKD2
PPP1R14A ANO1 MYH9 EPGN DCXR STIM1 CS LBR SMARCA4 SMARCA2 TPM1 PFN4 NT5E PFN2 PFN1 CANX P4HB HPX LATS1 MGAT5 PKD1 ILK GPI NR5A1 EIF4E
GYPE SAA1 FOXP2 SLC18A2 HPGDS
